# chromatin DNA binding

Organism: Bos taurus
Source: Gene Ontology annotations
Aspect: molecular function
Evidence codes: IBA biological aspect of ancestor; IEA electronic annotation; ISS sequence or structural similarity

Binding to DNA that is assembled into chromatin.

Genes annotated directly (6):
- STAT3 (signal transducer and activator of transcription 3): enables, IEA; ISS
- WBP2 (WW domain binding protein 2): enables, IBA; IEA
- DHX9 (DExH-box helicase 9): enables, IEA; ISS
- EP300 (E1A binding protein p300): enables, IBA; IEA
- SUZ12 (SUZ12 polycomb repressive complex 2 subunit): enables, IBA; IEA
- APEX1 (apurinic/apyrimidinic endodeoxyribonuclease 1): enables, IEA; ISS

Genes annotated directly: enables, IEA (37):
SRF NEUROG3 H1-2 VAX1 LOC524768 GRHL2 KDM6A PER1 NOTCH1 HDAC3 GLI2 RUVBL2 MYOG CEBPB H1-1 SIRT6 OGT SMAD3 KLF4 CEBPA FOXO3 TBR1 MACROH2A1 NR1H3 GATA1
PRDM14 RELA H2AZ1 BAP1 CLOCK GRHL1 FOXC2 VAX2 DDX17 MACROH2A2 RXRA RXRB

Genes annotated directly: enables, IBA (12):
CREBBP, KDM3A, KDM3B, KDM6B, LEMD2, POLE3, PWP1, SBNO1, SBNO2, TOX3, TOX4, WBP2NL

Genes annotated directly: enables, ISS (4):
- HSF1 (heat shock transcription factor 1)
- INSM1 (INSM transcriptional repressor 1)
- PPARGC1A (PPARG coactivator 1 alpha)
- XBP1 (X-box binding protein 1)

Further genes annotated to more specific terms (21):
- A0A3Q1LT45
- AHDC1 (AT-hook DNA binding motif containing 1)
- E1BC56
- H1-0 (H1.0 linker histone)
- H1-10 (H1.10 linker histone)
- H1-3 (H1.3 linker histone, cluster member)
- H1-4 (H1.4 linker histone, cluster member)
- H1-7 (H1.7 linker histone)
- H1-8 (H1.8 linker histone)
- H1-9 (H1.9 linker histone)
- HMGA2 (high mobility group AT-hook 2)
- HMGN1 (high mobility group nucleosome binding domain 1)
- HMGN2 (high mobility group nucleosomal binding domain 2)
- HMGN3 (high mobility group nucleosomal binding domain 3)
- HMGN4 (high mobility group nucleosomal binding domain 4)
- HMGN5 (high mobility group nucleosome binding domain 5)
- LOC132346797 (non-histone chromosomal protein HMG-17-like)
- LOC786256 (high mobility group nucleosome-binding domain-containing protein 4)
- MSL2 (MSL complex subunit 2)
- RCC1 (regulator of chromosome condensation 1)
- VRK1 (VRK serine/threonine kinase 1)

Identifier: GO:0031490
Parent terms: is a DNA binding; is a chromatin binding
Child terms with annotated genes: nucleosomal DNA binding (23); chromatin loop anchoring activity (3)
